Gene set: regulation of gene expression
Species: Homo sapiens
Database: Harmonizome dataset GO Biological Process Annotations 2023
Description: Any process that modulates the frequency, rate or extent of gene expression. Gene expression is the process in which a gene's coding sequence is converted into a mature gene product or products (proteins or RNA). This includes the production of an RNA transcript as well as any processing to produce a mature RNA product or an mRNA (for protein-coding genes) and the translation of that mRNA into protein. Some protein processing events may be included when they are required to form an active form of a product from an inactive precursor form. (Gene Ontology, GO_0010468)
Link: http://amigo.geneontology.org/amigo/term/GO_0010468
Set type: biological process
Association: gene-biological process associations from curated gene annotations
Measurement: association by literature curation

Genes (1128):
ABCC2, ABL1, ACE2, ACTA1, ACTA2, ACTC1, ACTG1, ACTG2, ACTL6A, ACTR5, ACTR6, ACTR8, ACTRT1, ACVR1B, ACVR2B, ACVRL1, ADAM10, ADAM19, ADM2, ADNP, ADNP2, ADTRP, AFF1, AFF2, AFF3,
AFF4, AGR2, AHNAK, AHNAK2, AHR, AIF1, AIRE, AJUBA, AKAP17A, AKR1B1, AKT1, ALOX12B, ALPK2, AMH, ANGPT1, ANK2, ANK3, ANKRA2, ANXA7, APBB1, APBB2, APBB3, APLN, APLNR, APOE,
APP, ARNT2, ASCC1, ASCC2, ASCL1, ASH1L, ATF2, ATF4, ATF5, ATF7, ATF7IP, ATF7IP2, ATG14, ATM, ATOH8, ATP13A2, ATP1B1, ATP1B4, ATP2B4, ATRAID, ATRX, ATXN1L, ATXN7, ATXN7L3, ATXN7L3B,
AURKA, AVP, AVPR2, AZF1, AZU1, BACH1, BAZ1A, BAZ2A, BCL6, BCL6B, BHLHE40, BMAL1, BMAL2, BMI1, BMP2, BMP4, BMP6, BMP7, BMPR1A, BMPR1B, BMPR2, BNC2, BPTF, BRAF, BRCA1,
BRCA2, BRD1, BRDT, BRPF1, BRPF3, BTG1, BTN1A1, BTN2A1, BTN2A2, BTN2A3P, BTN3A1, BTN3A2, BTN3A3, BTNL10P, BTNL2, BTNL3, BTNL8, BTNL9, C1D, C1QTNF1, CALCOCO1, CALCR, CALR, CARM1, CASP8,
CAVIN4, CCDC3, CCL3, CCN4, CCNL2, CCR1, CD276, CD28, CD34, CD36, CD3E, CD46, CD74, CDH1, CDH3, CDH5, CDK11A, CDK11B, CDK2, CDK3, CDK4, CDK6, CEBPA, CEBPB, CELF1,
CELSR2, CGGBP1, CHD3, CHD4, CHD6, CHD7, CHEK2, CHMP1A, CIAO3, CILP, CITED1, CITED2, CLDN19, CLDN3, CLDN5, CLEC7A, CLK1, CLK2, CLK3, CLK4, CLOCK, CLU, CNBP, CNOT7, CNPY2,
CNTF, CNTN1, COQ7, CPNE1, CRABP2, CREB3L1, CREBBP, CREBL2, CREM, CRIP1, CRKL, CRNN, CRP, CRX, CSF1, CSF2, CTCF, CTCFL, CTSH, CUX2, CXCL8, CXXC1, CYP27B1, DAPK3, DAXX,
DDIT3, DDRGK1, DDX3X, DENND4A, DGKQ, DHH, DHX36, DICER1, DIP2A, DKK1, DLL1, DLL4, DLX4, DMAP1, DMTF1, DNAJA4, DNM2, DNMT1, DNMT3B, DPPA3, DPPA5, DR1, DTNBP1, DUX4L9, DVL1,
DVL2, E2F1, EDF1, EDN3, EFEMP1, EGF, EGR1, EIF2AK3, ELAVL2, EMILIN1, ENG, ENY2, EOLA1, EPB41L4B, EPHB2, EPHX2, ERC1, ERMAP, ERP29, ESR1, ESR2, ESRP1, ESRP2, ESRRA, ESRRB,
ESRRG, ETS1, EZH2, EZHIP, EZR, FADS1, FAM50A, FASTK, FBXW7, FER1L6, FGF1, FGF10, FGF16, FGF17, FGF18, FGF19, FGF2, FGF20, FGF21, FGF22, FGF23, FGF3, FGF4, FGF5, FGF6,
FGF7, FGF8, FGF9, FGFR4, FLCN, FLOT2, FN1, FOXC1, FOXD1, FOXK2, FOXN2, FOXN3, FOXN4, FOXO4, FOXP1, FOXP3, FUBP1, FUBP3, FUS, FZD7, GARS1, GAS6, GATA2, GATA3, GATA4,
GATA5, GCFC2, GCGR, GCM1, GCNT2, GDNF, GJA1, GLI4, GLMN, GLRX2, GNB3, GON4L, GPBP1, GPBP1L1, GPER1, GPI, GPX1, GRSF1, GSK3A, GSK3B, GSN, GTF2IRD1, GZF1, H1-8, H1-9P,
H3C1, HAND2, HAVCR2, HCFC1, HCFC2, HCLS1, HDAC1, HDAC10, HDAC4, HDAC5, HDAC6, HES6, HEY2, HFE, HGS, HHLA2, HIC1, HIC2, HIF1A, HINFP, HINT1, HMG20A, HMG20B, HMGA1, HMGA2,
HMGN5, HMHB1, HNRNPA1, HNRNPAB, HNRNPD, HNRNPDL, HNRNPF, HNRNPH1, HNRNPH2, HNRNPH3, HNRNPL, HNRNPLL, HOXA5, HOXB-AS3, HOXB1, HOXB7, HOXD13, HOXD3, HP1BP3, HPN, HRAS, HSPA1A, HSPA1B, ICOSLG, ID2,
IFI16, IFNA2, IFNG, IFNGR1, IFNK, IGF1, IGF2, IGF2BP1, IGF2BP2, IGF2BP3, IGSF1, IHH, IL10, IL12B, IL13, IL1A, IL1B, IL33, IL36A, IL36B, IL36G, IL37, IL38, IL4, IL6,
ILDR1, ILDR2, ING2, ING3, ING4, ING5, INHBA, INS, INSM1, INSR, IRF2, ITGAX, ITGB8, JADE1, JADE2, JADE3, JMJD1C, KANSL1, KANSL2, KANSL3, KAT14, KAT2A, KAT2B, KAT6A, KAT6B,
KAT7, KAT8, KDM4A, KDM6A, KDM6B, KDR, KHSRP, KLF1, KLF4, KLRG1, KMT2D, KRAS, KRT17, LAMP3, LAMTOR5, LARP1, LARP4, LEF1, LGALS9, LGALS9B, LGALS9C, LGMN, LHX1, LILRB1, LIMD1,
LIMS1, LIN54, LITAF, LMX1B, LOC100419780, LOC101929989, LOC102723996, LOC105372267, LOC105375355, LRP1, LRP3, LRRC19, LTF, LYL1, LYN, MACROH2A1, MAFB, MAGED1, MAP2K1, MAP2K2, MAPK11, MAPK14, MAPK8, MAPK9, MAPT,
MARF1, MARK1, MATR3, MAZ, MBIP, MBNL1, MBNL2, MBNL3, MCM2, MCRS1, MDM2, MEAF6, MECP2, MED1, MED23, MED26, MEF2C, MEFV, MEGF8, METTL16, METTL18, METTL4, MIER1, MITF, MLF1,
MLF2, MLLT6, MLX, MLXIPL, MMP8, MOG, MSC, MSL1, MSL2, MSL3, MSN, MSR1, MT3, MTA1, MTF2, MTOR, MUSK, MYADM, MYB, MYBBP1A, MYC, MYCBP, MYCN, MYD88, MYLK2,
MYOD1, MYOM1, MYT1, MZF1, NAB1, NAB2, NANOG, NANOS1, NAT8, NAT8B, NCOA2, NDFIP1, NDFIP2, NELL1, NFATC2, NFE2L2, NFE4, NFIA, NFIL3, NFKB1, NFKB2, NFKBID, NFKBIZ, NFXL1, NFYA,
NFYB, NFYC, NGF, NKAPL, NKX2-1, NKX3-1, NKX6-2, NOCT, NOG, NONO, NOS1AP, NOS2, NOS3, NOTCH1, NOTCH2, NPAT, NPC1, NR0B2, NR1D2, NR1I2, NR2C2, NR3C1, NR5A1, NR5A2, NRG1,
NSD1, NSD2, NSD3, NTRK2, NTRK3, NTS, NTSR1, NUDT21, NWD1, OCLN, ODAM, OGG1, OGT, OLFM1, ONECUT1, OPRD1, OR7D2, OSR2, OVOL2, OXSR1, P2RX7, PAK6, PARK7, PARP10, PARP14,
PARP15, PARP9, PATZ1, PAX6, PCBP2, PCBP3, PCGF1, PDCD10, PDCD5, PDCL3, PDE2A, PDGFB, PEG3, PER1, PERM1, PF4, PFDN5, PGR, PHB1, PHF1, PHF19, PHF20, PHOX2B, PICALM, PID1,
PIK3CB, PIK3CD, PIK3R3, PIN1, PINK1, PIP, PITX3, PKP1, PKP3, PLA2G3, PLAG1, PLCG2, PLSCR1, PML, POFUT1, POLR2A, POU1F1, POU3F1, POU3F3, POU4F1, POU5F1, POU5F1B, POU6F2, PPARG, PPARGC1A,
PPARGC1B, PPIE, PPM1F, PPP2CA, PPP2CB, PPP2R1A, PQBP1, PRDM2, PRDM8, PRDX6, PRKAA1, PRKAA2, PRKAB1, PRKAG1, PRKAR1A, PRKCQ, PRKN, PRMT5, PROX1, PRRX2, PSEN1, PSG1, PSG4, PSPC1, PTBP1,
PTBP2, PTBP3, PTF1A, PTH, PTHLH, PTP4A3, PTPN22, PTPRC, PTRH2, PUM1, PUM2, RAB27A, RACK1, RAG1, RAG2, RAMP2, RAMP3, RB1, RBAK, RBBP4, RBBP7, RBL1, RBL2, RBM12, RBM12B,
RBM20, RBM38, RBMS3, RBMY1A1, RBPJ, RC3H1, RDX, REL, RELA, REST, REXO4, RFPL4B, RFX3, RGCC, RHOH, RHOXF1, RHOXF2, RHOXF2B, RIGI, RIMS1, RIPK1, RLIM, RLN2, RNF14, RNF168,
RNF2, RNF20, RNF207, RNF6, RNF8, RO60, ROBO1, ROCK1, ROCK2, RORA, RORB, RPL11, RPL17, RPL5, RPL6, RPS3, RPS6KA4, RPS6KA5, RPS7, RREB1, RRP1B, RSF1, RUNX3, RUVBL1, RUVBL2,
RYBP, SAP30, SAP30L, SART3, SBNO1, SCRT1, SCRT2, SCX, SEC16B, SERTAD3, SETBP1, SETD2, SETDB1, SETDB2, SF3B3, SF3B4, SF3B5, SFMBT2, SFPQ, SFRP1, SFRP2, SFRP4, SFTPD, SGF29, SH3GL2,
SHH, SIRPA, SIRT1, SIRT2, SIX1, SKOR1, SKOR2, SLC11A1, SLC22A2, SLC24A3, SLC26A9, SLC2A10, SLC2A4RG, SLC38A2, SLC39A8, SLC7A5, SLC8A1, SLC8A2, SMAD3, SMAD5, SMARCA1, SMARCA2, SMARCA5, SMCR8, SMO,
SNAI1, SNAI2, SNAI3, SNF8, SNRNP70, SNX12, SON, SORD, SORT1, SOX1, SOX11, SOX13, SOX15, SOX17, SOX2, SOX21, SOX4, SOX6, SOX7, SOX9, SPI1, SPIN1, SPIN2A, SPIN2B, SPIN3,
SPIN4, SPOUT1, SPRY2, SPTY2D1, SRCAP, SRPK2, SRRM4, SRRT, SRSF1, SRSF10, SRY, SSBP2, SSX2, ST18, STAT3, STC2, STOX1, STX1B, STX3, SUFU, SUPT20H, SUPT3H, SUPT4H1, SUPT7L, TADA2A,
TADA2B, TADA3, TAF1, TAF10, TAF12, TAF5L, TAF6L, TAF9, TAPBP, TARDBP, TCEAL1, TCF19, TCF23, TCF3, TCF7, TCF7L1, TCFL5, TDG, TDRD7, TEAD2, TERF2, TERF2IP, TERT, TESC, TESMIN,
TFAP2A, TFAP2C, TFEB, TFRC, TGFB1, TGFB2, TGFBR1, TGFBRAP1, TGIF2, THAP1, THAP7, TICAM1, TIPARP, TLE1, TLE5, TLR2, TLR3, TLR4, TLR6, TLR9, TMEM119, TMEM98, TMPRSS4, TNC, TNF,
TOB1, TOB2, TP53, TP73, TPRX1, TPRX2, TPRXL, TRA2B, TRAF3, TRAPPC2B, TREM2, TRIM11, TRIM17, TRIM22, TRIM4, TRIM43, TRIM43B, TRIM44, TRIM48, TRIM49, TRIM49B, TRIM49C, TRIM49D1, TRIM51, TRIM51G,
TRIM6, TRIM64, TRIM64B, TRIM64C, TRIM71, TRIM77, TRIML1, TRIML2, TRIP4, TRRAP, TSKU, TSLIG3A, TSLIG3B, TTBK1, TTN, TULP3, TWIST1, TXK, TYROBP, UBAP2, UBE2L3, UBE2V1, UBR5, UNCX, USP13,
USP22, USP36, UTP4, UTY, UXT, VEGFA, VGLL1, VHL, VPS35, VPS72, VSIR, VSTM2A, VSX1, VTCN1, WARS1, WDR5, WNT16, WNT3, WNT3A, WNT4, WNT5A, WNT6, WT1, WTIP, WWC1,
WWC2, WWC3, WWP2, WWTR1, YAF2, YAP1, YBX1, YBX2, YBX3, YEATS2, YEATS4, YTHDC1, YTHDF2, YY1, YY1AP1, ZBED1, ZBTB1, ZBTB11, ZBTB12, ZBTB17, ZBTB2, ZBTB20, ZBTB25, ZBTB26, ZBTB32,
ZBTB33, ZBTB34, ZBTB35, ZBTB37, ZBTB38, ZBTB39, ZBTB4, ZBTB45, ZBTB49, ZBTB6, ZBTB7B, ZC3H10, ZC3H12A, ZC3H7A, ZC3H7B, ZFAT, ZFHX3, ZFP36L1, ZFP37, ZFP64, ZFPL1, ZIM2, ZKSCAN5, ZNF100, ZNF114,
ZNF117, ZNF134, ZNF138, ZNF141, ZNF143, ZNF146, ZNF148, ZNF195, ZNF2, ZNF205, ZNF212, ZNF217, ZNF219, ZNF22, ZNF221, ZNF253, ZNF257, ZNF263, ZNF268, ZNF273, ZNF274, ZNF280A, ZNF280B, ZNF280C, ZNF280D,
ZNF281, ZNF282, ZNF284, ZNF326, ZNF331, ZNF335, ZNF33A, ZNF341, ZNF35, ZNF350, ZNF37A, ZNF395, ZNF398, ZNF407, ZNF410, ZNF423, ZNF430, ZNF431, ZNF445, ZNF460, ZNF462, ZNF479, ZNF486, ZNF488, ZNF492,
ZNF502, ZNF503, ZNF506, ZNF507, ZNF513, ZNF516, ZNF519, ZNF536, ZNF562, ZNF572, ZNF580, ZNF626, ZNF628, ZNF638, ZNF646, ZNF648, ZNF66, ZNF664, ZNF675, ZNF676, ZNF678, ZNF679, ZNF680, ZNF682, ZNF683,
ZNF695, ZNF703, ZNF708, ZNF713, ZNF714, ZNF716, ZNF718, ZNF723, ZNF724, ZNF727, ZNF730, ZNF732, ZNF735, ZNF736, ZNF737, ZNF804A, ZNF827, ZNF85, ZNF876P, ZNF90, ZNF92, ZNF98, ZNHIT1, ZNHIT3, ZPR1,
ZSCAN21, ZSCAN26, ZZZ3
